# PMC3035969__F5

Organism: Homo sapiens
Source: Harmonizome dataset PFOCR Pathway Figure Associations 2023
Set type: pathway

Tissue-Specific Atlas of Mouse Protein Phosphorylation and Expression (Pathway Figure Optical Character Recognition, )

Genes (21):
TGFBR1, NTF3, JUN, RELB, TRAF2, SRF, JUND, FAS, NF1, CD4, MRAS, MAX, MYC, RAC3, GRB2, UNG, GNG12, MOS, NLK, DAXX, ECSIT

Study: PMC3035969
Link: https://pfocr.wikipathways.org/figures/PMC3035969__F5.html
